# Prps2

Organism: Mus musculus
Source: miEAA, miRTarBase mature

microRNAs (7):
mmu-miR-329-3p, mmu-miR-3473d, mmu-miR-362-3p, mmu-miR-466i-3p, mmu-miR-674-5p, mmu-miR-704, mmu-miR-9-5p
